# Actin-related proteins (ARP)

Organism: Drosophila melanogaster
Source: FlyBase gene groups

Members (9):
Arp3, Arp8, Arp2, Bap55, Arp1, Arp5, Arp6, Arp10, Arp53D

Identifier: FBgg0000113
